# CUGACUU

Organism: Rattus norvegicus
Source: miEAA, miRBase Seed family mature

microRNAs (1):
- rno-miR-3583-3p
